Organism: Homo sapiens
Source: Gene Ontology annotations
Aspect: biological process
Evidence codes: IEA electronic annotation; ISS sequence or structural similarity

Genes annotated directly (1):
- HSPB1 (heat shock protein family B (small) member 1): involved in, ISS; IEA

GO term: negative regulation of protein kinase C signaling
Any process that decreases the frequency, rate, or extent of a series of reactions, mediated by the intracellular serine/threonine kinase protein kinase C, which occurs as a result of a single trigger reaction or compound.
Identifier: GO:0090038
Parent terms: is a regulation of protein kinase C signaling; is a negative regulation of intracellular signal transduction
Regulates: negatively regulates protein kinase C signaling
